Autosomal recessive myosin storage myopathy
Homo sapiens, Orphanet rare diseases and associated genes

Identifier: ORPHA:636970
Parent terms: is a Myosin storage myopathy

Associated genes (1):
- MYH7 (myosin heavy chain 7): disease-causing germline mutation(s), PMID:17372140
